# RSRC1

Organism: Homo sapiens
Source: miEAA, miRTarBase mature

microRNAs (68):
hsa-miR-10b-5p hsa-miR-1250-3p hsa-miR-1275 hsa-miR-1292-3p hsa-miR-1305 hsa-miR-1827 hsa-miR-192-5p hsa-miR-215-5p hsa-miR-224-3p hsa-miR-30a-3p hsa-miR-31-5p hsa-miR-335-3p hsa-miR-338-3p hsa-miR-3662 hsa-miR-3675-3p hsa-miR-3929 hsa-miR-421 hsa-miR-4252 hsa-miR-4433a-5p hsa-miR-4433b-5p hsa-miR-4478 hsa-miR-4525 hsa-miR-4530 hsa-miR-4649-3p hsa-miR-4665-5p
hsa-miR-4684-5p hsa-miR-4709-5p hsa-miR-4723-5p hsa-miR-4756-3p hsa-miR-4793-3p hsa-miR-4794 hsa-miR-485-5p hsa-miR-490-3p hsa-miR-5010-5p hsa-miR-505-3p hsa-miR-508-5p hsa-miR-513b-3p hsa-miR-522-3p hsa-miR-548ac hsa-miR-548ae-3p hsa-miR-548ah-3p hsa-miR-548aj-3p hsa-miR-548am-3p hsa-miR-548aq-3p hsa-miR-548bb-3p hsa-miR-548d-3p hsa-miR-548h-3p hsa-miR-548j-3p hsa-miR-548x-3p hsa-miR-548z
hsa-miR-5696 hsa-miR-5698 hsa-miR-579-3p hsa-miR-590-3p hsa-miR-625-5p hsa-miR-664a-5p hsa-miR-664b-3p hsa-miR-665 hsa-miR-6771-3p hsa-miR-6834-3p hsa-miR-6870-5p hsa-miR-6884-5p hsa-miR-7111-5p hsa-miR-7159-5p hsa-miR-7160-5p hsa-miR-766-3p hsa-miR-7703 hsa-miR-7851-3p
